# Mesenchymal Chondrosarcoma

Organism: Homo sapiens
Source: DisGeNET, all sources
Class: Neoplastic Process

Score 0.3 or more (5):
BCL2, IL1A, CD99, MKI67, PDGFRA

Score below 0.1, mostly text-mined (14):
NCOA2, HEY1, CDX1, COL2A1, FLI1, FLII, H3-3A, H3-3B, IHH, MYC, NKX2-2, SOX9, TP53, IRF2BP2

UMLS: C0206637
